Organism: Homo sapiens
Source: miEAA, NPInter precursor

microRNAs (1):
hsa-mir-421

microRNA set: RP11-631N16.2
